Relations of Homo sapiens DDX60L in curated interaction databases, through Pathway Commons

DDX60L interacts with ABCB9 (BioGRID) [PMID 26344197]; ATP5F1B (IntAct/BioGRID) [PMID 30021884]; BMI1 (IntAct) [PMID 34316702]; CGAS (BioGRID) [PMID 30471916]; CIT (BioGRID) [PMID 31586073]; DCAF4 (BioGRID) [PMID 37689310]; H2BC21 (IntAct/BioGRID) [PMID 30021884]; IFI16 (BioGRID) [PMID 25693804]; MARK1 (BioGRID) [PMID 36736316]; MARK2 (BioGRID) [PMID 36736316]; MARK3 (BioGRID) [PMID 36736316]; MYC (BioGRID) [PMID 29467282]; PI4K2B (IntAct/BioGRID) [PMID 30833792]; PTGES3 (BioGRID) [PMID 33961781]; RBM3 (BioGRID) [PMID 26472337]; SECTM1 (IntAct/BioGRID) [PMID 30833792]; WDR5 (BioGRID) [PMID 33022573]; ZCCHC10 (BioGRID) [PMID 33961781]; ZSCAN26 (IntAct/BioGRID) [PMID 26496610].